Organism: Drosophila melanogaster
Source: FlyEnrichr library GO Biological Process GeneRIF Predicted zscore
Set type: genes predicted for the term from their co-expression with genes already linked to it

Genes (86):
2mit, 5-HT2B, Ace, Actbeta, AGO1, Alk, aPKC, Appl, bchs, brat, brp, CadN, CaMKII, CASK, chn, Cirl, cmpy, comm, DIP2, dlg1, Dlip3, Dscam2, EcR, eIF4EHP, Eip75B,
elav, emc, Eph, Ephrin, ewg, ey, Fak, fred, Galphao, Gfrl, gogo, Hr3, Hs3st-B, jing, Lar, lov, Lrrk, mei-P26, mGluR, miple1, mle, Nf1, Nlg2, Nlg3, nmo,
Octalpha2R, pan, Pc, Pka-C1, Plc21C, PlexB, pod1, pre-mod(mdg4)-AD, pros, Psi, pum, RabX4, Rbfox1, Rbp, rg, RhoGAPp190, robo3, S6kII, Schip1, Sema1a, Sema2b, shep, side, SoxN, spen,
stan, Sxl, TBPH, Ten-a, ths, Toll-6, tow, toy, unc-13, Wnt5, Zyx

Set: axon target recognition (GO:0007412)
